3-Mercapto-1,2-propanediol
Homo sapiens, DSigDB

Evidence: PubChem bioassay activity

Targets (1):
- ESR1 (estrogen receptor 1): Potency 11.8832 uM
